Organism: Homo sapiens
Source: ChEA3, GTEx co-expression library
Content: the 300 genes whose expression follows the factor's most closely across GTEx samples

Co-expressed genes (298):
NKX6-1, SYNM, COL4A6, SEMA3A, EPHA7, SMTN, FOXF1, ANKS1A, FENDRR, COL4A5, PGM5, MYLK, HOXA4, KCNMB1, EML1, BTC, CACNA1H, PPP1R12A, CHRM3, NRP2, RGMB, MYH11, WLS, ANTXR2, TACR2,
FOXP1, PLEKHO1, PALLD, MYL6, KCNQ4, CYSLTR1, KANK2, FBXO30, RBPMS, DPYSL3, MRGPRF, PRUNE2, PPP1R12C, KIAA0753, LSM11, SEMA3E, FOXP2, DHX35, HOXB4, TGFB1I1, CACNB2, TTC23, KLHL23, NTN1, S1PR3,
SRF, LINC01695, KITLG, ARMC9, CALD1, GPC4, HPSE2, RAP1A, PARVA, STON1, ROR2, TPBG, CNN1, FNBP1, PYGB, LINC00163, PLA2G2C, HOXB2, SMC2-DT, LIMS2, DGKG, ACTG2, HLF, LINC01082, SPOP,
PRICKLE2, KCNMA1, PDE5A, ITGA1, HOXB3, TEAD3, WWTR1, SYDE2, CCDC69, ACTN1, JPH2, ILK, NT5DC3, TRMT61A, FGL2, MEIS1, LPP, ARHGEF26, SORBS1, CHMP3, DES, MYL9, LMOD1, ADAMTS9-AS1, KLHL42,
ATP2B4, BCHE, ARHGAP10, LINC00923, SLMAP, DMPK, TRPC6, SETD1B, TPM1, PDZRN3, HOXA3, RNF216-IT1, PDLIM7, PPP1CB, TPCN2, SAE1, RSPO3, CSRP1, DENND2A, PPP1R12B, MYOCD, USP12, SYNPO2, ADH5, SACK1D,
ZNF503, STON1-GTF2A1L, TNRC18, HS1BP3, NIBAN1, VCL, SCMH1, ABCC1, MAGEB17, ATL2, MAMDC2, RGS2, GTF2A1L, HOXA2, ARHGEF25, RPS6KA5, FZD7, OCRL, BAG2, SCUBE1, RANBP3, WNT5B, HSPB8, CUEDC1, HAND2,
INPP5A, MSRB3, ERVFRD-1, SLITRK3, ADARB1, BMP3, RGMA, CNTNAP3B, UBXN10, PTBP2, SELENOM, SVIL, NBN, ARSB, UNC45A, ADCY5, REEP1, FERMT2, RARB, ABL1, TNFSF12, CORO1C, TOR1AIP1, LBR, ADRB3,
METTL24, F2RL2, DENND2B, PKIG, GIPC3, RNF150, TES, TOX2, TSPAN2, IGSF9B, TBC1D1, IRAG1, RNF216, ZNF219, SGMS2, ZHX3, PTGFRN, TSPAN18, MAP3K20, DIXDC1, MAF1, HIF3A, TLN1, LINC01798, GLP2R,
PGM5P4-AS1, MIR3164, TACC1, TMEM252, CAMK2G, SSC5D, MED22, DIP2C-AS1, PCDHAC1, AARD, PRDM8, DAPK3, BOC, CACNA1C, VEZF1, FAM20B, SIGLEC6, CCDC9B, NME4, ANKRD27, ADAMTSL1, MARVELD1, BCL9, MANBAL, GLYR1,
WDR1, AMOTL1, PBX1, PCDH7, PTGS1, CST5, BMPR1A, PRKG2, HAND2-AS1, VIP, ZNF154, HDAC9, DVL3, CBY1, SLC29A1, LINC00561, TUBB6, LAMA4, AFAP1, IGHMBP2, GJC1, TAF9B, FAXC, FAM138B, LINC01266,
RTL3, GOLPH3, COL24A1, HTR2B, EHBP1L1, BCL2L2, DIP2C, LZTS2, SAXO6, BCL7B, PCSK7, JMY, DNAJB5, MOB2, FBXL22, SLC2A4, PDLIM4, MRGPRF-AS1, LINC01581, TTC28-AS1, PDZRN4, PNCK, SLC2A12, CNGA3, ACTR1A,
PTMS, SLIT2, ARRB1, GPR21, ATF4, LINC02268, CC2D2A, TEAD2, P2RX2, LINC00857, RRAS, SPEG, MS4A2, ZC4H2, SNAPC2, C3orf70, ANGPTL1, COX20, UBE2Q2, RNF26, TOX, NKX3-2, TRIM47

Transcription factor: FOXF2 (forkhead box F2)
